Organism: Homo sapiens
Source: ChEA3 tissue library, prostate
Content: genes co-expressed with the factor in samples of this tissue

Co-expressed genes (300):
PPP1R16A MROH1 LRRC14 CPSF1 ARHGAP39 C8B KIFC2 RP11-690G19.4 ADCK5 SLC28A1 ZNF517 ZFTRAF1 ZC3H3 WDR97 ANO8 TONSL SCRIB SLC26A6 AADAC FAM9A SDS AL360294.1 MTMR11 TRIM46 WASH2P
SLCO1B1 OPLAH SLC2A2 SNHG28 CA9 UNC13D GFUS SHARPIN ZNF251 RHPN1 HCN3 ZNF623 F2 CPS1 NYAP2 SERPINA1 AP5Z1 GALNT6 STX1A MICALL2 LPIN3 DENND4B FGB INAVA VWCE
MSTO2P RP11-240B13.2 C2CD4D ZSWIM8 SCRT1 HAL RP11-759F5.1 SLC22A7 RP1-21O18.3 STRA6 CC2D1A TMCO2 ASGR1 FKBP9P1 HSF1 DCST1 PXDN ARHGEF11 C8A PCK1 PEAR1 IGFBP1 FER1L4 CCDC9B RBP4
UBE2L5 GDPD5 VSIG8 TAT ACTG1P9 BHMT FGA G6PC1 ALDOB RP11-272G22.2 MSMP KRABD3 ARHGEF2 FOXI3 SH2D2A PARP10 HP TMPRSS3 DCAF4 CAPS VRTN CYP8B1 ITIH1 FGG RP11-216N14.5
PGGHG XCR1 MCOLN1 VTN ITIH2 NPEPL1 ACP7 DNAH17 DRAXINP1 CRP FGL1 CTD-2547L16.3 BAAT FBXL6 KRT85 RP11-216N14.7 AHSG SEMA6C ITIH3 DBIL5P2 GSDMD APOB GBA2 RP11-274B21.12 RPL26P9
SERPINC1 F9 RP11-430H12.2 C3P1 MUC5B INHBE RGP1 CTC-539A10.7 CFAP45 KRT86 MIOX ST18 CELF3 LRRC71 FLT4 RP11-569G9.7 RP11-82K18.2 RP11-492D6.3 PAEP RP1-228H13.2 LBP TYK2 SDHDP6 HPX RXFP4
VHLL CDK5RAP3 RP11-404G16.2 FGD1 SCG5 FABP2 MARK2P11 RPL39P6 TFAP2B NRBP2 SLC4A3 RP11-77H9.1 RP5-849H19.2 S100A5 RP11-403I13.10 PPP2R3B TF NTRK1 MANSC4 STK36 TM4SF4 KRT75 CA14 RP11-413E1.2 THEM5
APOC2 RECQL5 RP11-235D19.2 FCRL6 RP11-16E18.1 WRAP73 RPL7AP15 ANKZF1 CYCSP52 GAPDHP32 PLAU RP11-347J14.4 AIM2 RP11-272L13.4 ACSF2 ENGASE PODXL FCER1A PKHD1 S100A3 S100A9 ITGA2B RP11-475E11.2 FCGR1CP CTHRC1
TIPE2 RP11-451O13.1 MYO9B RTEL1 GNAT2 MTG2 FCRL3 TNFSF11 HORMAD1 CIART IMPG2 RP11-558F24.2 LIME1 NPHP4 SEMA3F RP11-190A12.7 NADK GC RP11-430G17.1 CLCA3P SLC12A9 RP4-717I23.2 ARFGAP1 PGA3 YJU2B
LLNLR-271C9.1 STAT2 GLI4 RP11-680E19.1 MRPL53P1 TUBBP10 APOA4 MINDY1 OSBPL7 UBE2D3P3 CPB2 GGA3 KRT17P5 C2orf80 OPN3 ZNF177 AKR1B10P2 POU5F1P4 RP11-771F20.1 PLEKHG5 TRAM1 MTX1LP RP11-58E21.1 RECQL4 ODAD1
MT2P1 ZNF692 LOXL1 TCL1A TJAP1 H2BC20P FOXJ1 RAD1P2 CD1B RP5-892F13.2 ITIH4 HSPE1P25 FCGR1A CTB-60B18.15 MYH16 SLC25A47 SLC26A7 AC242988.1 ETV3L MYL6P5 TTC24 RP11-272L13.2 RP11-540D14.8 OR10J2P RP4-620F22.3
RP5-1065J22.2 GAD2 TSNARE1 BLACE RP5-1053E7.3 NRBF2P3 DNAH12 HRG ABC13-48559800H2.1 RP11-363H12.1 CHIAP1 RP11-404O13.4 KRT17P7 AL365181.1 RP5-1118D24.2 HMGN1P5 MPTX1 RP11-666A1.7 RP5-908D6.1 CYCSP51 C9 CD1A FIBCD1 RP4-604A21.1 APCS

Transcription factor: ZNF707 (zinc finger protein 707)
